Phenotype: Dehydration
Species: Homo sapiens
Database: Human Phenotype Ontology gene annotations
Identifier: HP:0001944
Synonyms: Exsiccosis
Parent terms: is a Abnormality of fluid regulation
Child terms with annotated genes: Hypertonic dehydration (6)

Genes with this phenotype in their diseases (111):
- HSD3B2 (hydroxy-delta-5-steroid dehydrogenase, 3 beta- and steroid delta-isomerase 2): Congenital adrenal hyperplasia due to 3-beta-hydroxysteroid dehydrogenase deficiency (ORPHA:90791, frequent)
- NEUROG3 (neurogenin 3): Enteric anendocrinosis (ORPHA:83620, very frequent); congenital malabsorptive diarrhea 4 (OMIM:610370, 3/3)
- PIK3R1 (phosphoinositide-3-kinase regulatory subunit 1): Autosomal non-syndromic agammaglobulinemia (ORPHA:33110, occasional)
- AK2 (adenylate kinase 2): Reticular dysgenesis (ORPHA:33355, occasional)
- SDR9C7 (short chain dehydrogenase/reductase family 9C member 7): Lamellar ichthyosis (ORPHA:313, occasional)
- MMAB (metabolism of cobalamin associated B): methylmalonic aciduria, cblB type (OMIM:251110)
- HMGCL (3-hydroxy-3-methylglutaryl-CoA lyase): 3-hydroxy-3-methylglutaric aciduria (ORPHA:20, occasional); 3-hydroxy-3-methylglutaric aciduria (OMIM:246450, 3/34)
- SLC26A3 (solute carrier family 26 member 3): congenital secretory chloride diarrhea 1 (OMIM:214700)
- CLCNKB (chloride voltage-gated channel Kb): Bartter syndrome type 4 (ORPHA:89938, occasional); Bartter disease type 3 (OMIM:607364)
- IGLL1 (immunoglobulin lambda like polypeptide 1): Autosomal non-syndromic agammaglobulinemia (ORPHA:33110, occasional)
- SCNN1G (sodium channel epithelial 1 subunit gamma): Generalized pseudohypoaldosteronism type 1 (ORPHA:171876, frequent); PSEUDOHYPOALDOSTERONISM, TYPE IB3, AUTOSOMAL RECESSIVE (OMIM:620126, 1/1)
- SLC5A1 (solute carrier family 5 member 1): Glucose-galactose malabsorption (ORPHA:35710, very frequent)
- CYP4F22 (cytochrome P450 family 4 subfamily F member 22): Lamellar ichthyosis (ORPHA:313, occasional)
- CYP11A1 (cytochrome P450 family 11 subfamily A member 1): Inherited isolated adrenal insufficiency due to partial CYP11A1 deficiency (ORPHA:289548, very frequent); 46,XY difference of sex development-adrenal insufficiency due to CYP11A1 deficiency (ORPHA:168558, very frequent)
- CYP11B2 (cytochrome P450 family 11 subfamily B member 2): corticosterone methyloxidase type 1 deficiency (OMIM:203400); corticosterone methyloxidase type 2 deficiency (OMIM:610600); Early-onset familial hypoaldosteronism (ORPHA:556030, frequent)
- ACAT1 (acetyl-CoA acetyltransferase 1): beta-ketothiolase deficiency (OMIM:203750); Beta-ketothiolase deficiency (ORPHA:134, frequent)
- NIPAL4 (NIPA like domain containing 4): Lamellar ichthyosis (ORPHA:313, occasional)
- NDUFAF6 (NADH:ubiquinone oxidoreductase complex assembly factor 6): Primary Fanconi renotubular syndrome (ORPHA:3337, occasional)
- CACNA1A (calcium voltage-gated channel subunit alpha1 A): Alternating hemiplegia of childhood (ORPHA:2131, occasional)
- TCF3 (transcription factor 3): Autosomal non-syndromic agammaglobulinemia (ORPHA:33110, occasional)
- ATP6V0A4 (ATPase H+ transporting V0 subunit a4): renal tubular acidosis, distal, 3, with or without sensorineural hearing loss (OMIM:602722)
- PIK3CD (phosphatidylinositol-4,5-bisphosphate 3-kinase catalytic subunit delta): Autosomal non-syndromic agammaglobulinemia (ORPHA:33110, occasional)
- ABCA12 (ATP binding cassette subfamily A member 12): Lamellar ichthyosis (ORPHA:313, occasional); Harlequin ichthyosis (ORPHA:457, occasional)
- ZFP57 (ZFP57 zinc finger protein): Transient neonatal diabetes mellitus (ORPHA:99886, very frequent); diabetes mellitus, transient neonatal, 1 (OMIM:601410)
- CLMP (CXADR like cell adhesion molecule): congenital short bowel syndrome, autosomal recessive (OMIM:615237, 1/1)
- ATP1A3 (ATPase Na+/K+ transporting subunit alpha 3): Alternating hemiplegia of childhood (ORPHA:2131, occasional)
- NLRP3 (NLR family pyrin domain containing 3): Familial cold urticaria (ORPHA:47045, occasional)
- TGM1 (transglutaminase 1): Lamellar ichthyosis (ORPHA:313, occasional)
- SPI1 (Spi-1 proto-oncogene): Autosomal non-syndromic agammaglobulinemia (ORPHA:33110, occasional)
- KCNJ1 (potassium inwardly rectifying channel subfamily J member 1): Bartter disease type 2 (OMIM:241200)
- INS (insulin): Isolated permanent neonatal diabetes mellitus (ORPHA:99885, very frequent)
- TGFB1 (transforming growth factor beta 1): cystic fibrosis (OMIM:219700, occasional)
- STX3 (syntaxin 3): Microvillus inclusion disease (ORPHA:2290, frequent)
- ERCC6 (ERCC excision repair 6, chromatin remodeling factor): cerebrooculofacioskeletal syndrome 1 (OMIM:214150, 1/3)
- NR0B1 (nuclear receptor subfamily 0 group B member 1): X-linked adrenal hypoplasia congenita (OMIM:300200)
- MMADHC (metabolism of cobalamin associated D): methylmalonic acidemia cblD type (OMIM:620953, 1/1)
- MMAA (metabolism of cobalamin associated A): methylmalonic aciduria, cblA type (OMIM:251100)
- EIF2AK3 (eukaryotic translation initiation factor 2 alpha kinase 3): Wolcott-Rallison syndrome (ORPHA:1667, occasional)
- LCT (lactase): congenital lactase deficiency (OMIM:223000)
- LAMC2 (laminin subunit gamma 2): Severe generalized junctional epidermolysis bullosa (ORPHA:79404, occasional)
- GCK (glucokinase): Isolated permanent neonatal diabetes mellitus (ORPHA:99885, very frequent)
- EHHADH (enoyl-CoA hydratase and 3-hydroxyacyl CoA dehydrogenase): Primary Fanconi renotubular syndrome (ORPHA:3337, occasional)
- PLAGL1 (PLAG1 like zinc finger 1): Transient neonatal diabetes mellitus (ORPHA:99886, very frequent); Paternal uniparental disomy of chromosome 6 syndrome (ORPHA:96191, very frequent); diabetes mellitus, transient neonatal, 1 (OMIM:601410)
- ALOX12B (arachidonate 12-lipoxygenase, 12R type): Lamellar ichthyosis (ORPHA:313, occasional)
- DBH (dopamine beta-hydroxylase): Dopamine beta-hydroxylase deficiency (ORPHA:230, occasional)
- MAN2B2 (mannosidase alpha class 2B member 2): Congenital disorder of glycosylation, type 1EE (OMIM:621140, 1/1)
- SULT2B1 (sulfotransferase family 2B member 1): Lamellar ichthyosis (ORPHA:313, occasional)
- MT-TL2 (mitochondrially encoded tRNA leucine 2 (CUN)): Alternating hemiplegia of childhood (ORPHA:2131, occasional)
- MCEE (methylmalonyl-CoA epimerase): methylmalonic acidemia due to methylmalonyl-CoA epimerase deficiency (OMIM:251120, 1/1)
- CYP24A1 (cytochrome P450 family 24 subfamily A member 1): hypercalcemia, infantile, 1 (OMIM:143880)
- BLNK (B cell linker): Autosomal non-syndromic agammaglobulinemia (ORPHA:33110, occasional)
- CTNS (cystinosin, lysosomal cystine transporter): nephropathic cystinosis (OMIM:219800, 2/2); Infantile nephropathic cystinosis (ORPHA:411629, very frequent); Juvenile nephropathic cystinosis (ORPHA:411634, very rare)
- CDKN2B (cyclin dependent kinase inhibitor 2B): Multiple endocrine neoplasia type 1 (ORPHA:652, occasional)
- ABCC8 (ATP binding cassette subfamily C member 8): DEND syndrome (ORPHA:79134, occasional); Isolated permanent neonatal diabetes mellitus (ORPHA:99885, very frequent); Transient neonatal diabetes mellitus (ORPHA:99886, very frequent)
- IVD (isovaleryl-CoA dehydrogenase): isovaleric acidemia (OMIM:243500)
- MRPS28 (mitochondrial ribosomal protein S28): combined oxidative phosphorylation deficiency 47 (OMIM:618958, 1/1)
- SPINK5 (serine peptidase inhibitor Kazal type 5): Netherton syndrome (OMIM:256500, 2/2)
- MEN1 (menin 1): Multiple endocrine neoplasia type 1 (ORPHA:652, occasional)
- PDX1 (pancreatic and duodenal homeobox 1): Isolated permanent neonatal diabetes mellitus (ORPHA:99885, very frequent)
- DNM1L (dynamin 1L): encephalopathy, lethal, due to defective mitochondrial peroxisomal fission 1 (OMIM:614388, 1/1)
- OXCT1 (3-oxoacid CoA-transferase 1): Succinyl-CoA:3-oxoacid CoA transferase deficiency (ORPHA:832, occasional)
- OCRL (OCRL inositol polyphosphate-5-phosphatase): Oculocerebrorenal syndrome of Lowe (ORPHA:534, very frequent)
- SCNN1B (sodium channel epithelial 1 subunit beta): Generalized pseudohypoaldosteronism type 1 (ORPHA:171876, frequent); pseudohypoaldosteronism, type IB2, autosomal recessive (OMIM:620125)
- NARS2 (asparaginyl-tRNA synthetase 2, mitochondrial): DEND syndrome (ORPHA:79134, occasional)
- CYC1 (cytochrome c1): mitochondrial complex III deficiency nuclear type 6 (OMIM:615453, 2/2)
- ACSF3 (acyl-CoA synthetase family member 3): combined malonic and methylmalonic acidemia (OMIM:614265); Combined malonic and methylmalonic acidemia (ORPHA:289504, occasional)
- PCCB (propionyl-CoA carboxylase subunit beta): propionic acidemia (OMIM:606054)
- SLC5A2 (solute carrier family 5 member 2): Familial renal glucosuria (ORPHA:69076, occasional)
- LIPN (lipase family member N): Lamellar ichthyosis (ORPHA:313, occasional)
- CD79B (CD79b molecule): Autosomal non-syndromic agammaglobulinemia (ORPHA:33110, occasional)
- MMUT (methylmalonyl-CoA mutase): methylmalonic aciduria due to methylmalonyl-CoA mutase deficiency (OMIM:251000); Vitamin B12-unresponsive methylmalonic acidemia type mut- (ORPHA:79312, very frequent)
- GATM (glycine amidinotransferase): Primary Fanconi renotubular syndrome (ORPHA:3337, occasional)
- LRRC8A (leucine rich repeat containing 8 VRAC subunit A): Autosomal non-syndromic agammaglobulinemia (ORPHA:33110, occasional)
- UNC45A (unc-45 myosin chaperone A): osteootohepatoenteric syndrome (OMIM:619377, 2/4)
- SLC12A1 (solute carrier family 12 member 1): Bartter disease type 1 (OMIM:601678, 5/5)
- PCCA (propionyl-CoA carboxylase subunit alpha): propionic acidemia (OMIM:606054)
- MYO5B (myosin VB): Microvillus inclusion disease (ORPHA:2290, frequent); microvillus inclusion disease (OMIM:251850)
- RHOBTB2 (Rho related BTB domain containing 2): Alternating hemiplegia of childhood (ORPHA:2131, occasional)
- SLC2A1 (solute carrier family 2 member 1): Alternating hemiplegia of childhood (ORPHA:2131, occasional)
- MMACHC (metabolism of cobalamin associated C): Methylmalonic acidemia with homocystinuria, type cblC (ORPHA:79282, occasional)
- FCGR2A (Fc gamma receptor IIa): cystic fibrosis (OMIM:219700, occasional)
- IGHM (immunoglobulin heavy constant mu): Autosomal non-syndromic agammaglobulinemia (ORPHA:33110, occasional)
- MPV17 (mitochondrial inner membrane protein MPV17): mitochondrial DNA depletion syndrome 6 (hepatocerebral type) (OMIM:256810, 3/3)
- SLC22A5 (solute carrier family 22 member 5): systemic primary carnitine deficiency disease (OMIM:212140, 2/5)
- STAT3 (signal transducer and activator of transcription 3): Isolated permanent neonatal diabetes mellitus (ORPHA:99885, very frequent)
- AGXT (alanine--glyoxylate aminotransferase): primary hyperoxaluria type 1 (OMIM:259900, 1/1)
- CLCNKA (chloride voltage-gated channel Ka): Bartter syndrome type 4 (ORPHA:89938, occasional)
- EGFR (epidermal growth factor receptor): inflammatory skin and bowel disease, neonatal, 2 (OMIM:616069, 1/1)
- KCNJ11 (potassium inwardly rectifying channel subfamily J member 11): DEND syndrome (ORPHA:79134, occasional); Isolated permanent neonatal diabetes mellitus (ORPHA:99885, very frequent); Transient neonatal diabetes mellitus (ORPHA:99886, very frequent)
- PKHD1 (PKHD1 ciliary IPT domain containing fibrocystin/polyductin): polycystic kidney disease 4 (OMIM:263200)
- NR3C2 (nuclear receptor subfamily 3 group C member 2): autosomal dominant pseudohypoaldosteronism type 1 (OMIM:177735)
- CFTR (CF transmembrane conductance regulator): cystic fibrosis (OMIM:219700, occasional)
- ASPRV1 (aspartic peptidase retroviral like 1): Lamellar ichthyosis (ORPHA:313, occasional)
- ACAD8 (acyl-CoA dehydrogenase family member 8): Isobutyryl-CoA dehydrogenase deficiency (ORPHA:79159, occasional)
- SLC1A3 (solute carrier family 1 member 3): Alternating hemiplegia of childhood (ORPHA:2131, occasional)
- LAMA3 (laminin subunit alpha 3): Severe generalized junctional epidermolysis bullosa (ORPHA:79404, occasional)
- LAMB3 (laminin subunit beta 3): Severe generalized junctional epidermolysis bullosa (ORPHA:79404, occasional)
- HYMAI (hydatidiform mole associated and imprinted): Transient neonatal diabetes mellitus (ORPHA:99886, very frequent); Paternal uniparental disomy of chromosome 6 syndrome (ORPHA:96191, very frequent); diabetes mellitus, transient neonatal, 1 (OMIM:601410)
- EPCAM (epithelial cell adhesion molecule): Congenital tufting enteropathy (ORPHA:92050, frequent)
- CLPB (ClpB family mitochondrial disaggregase): 3-methylglutaconic aciduria, type VIIB (OMIM:616271, 1/5)
- SCNN1A (sodium channel epithelial 1 subunit alpha): Generalized pseudohypoaldosteronism type 1 (ORPHA:171876, frequent); pseudohypoaldosteronism, type IB1, autosomal recessive (OMIM:264350, 10/10)
- CD79A (CD79a molecule): Autosomal non-syndromic agammaglobulinemia (ORPHA:33110, occasional)
- NHEJ1 (non-homologous end joining factor 1): Cernunnos-XLF deficiency (OMIM:611291, 1/1)
- SLC34A1 (solute carrier family 34 member 1): Primary Fanconi renotubular syndrome (ORPHA:3337, occasional)
- CDKN1B (cyclin dependent kinase inhibitor 1B): Multiple endocrine neoplasia type 1 (ORPHA:652, occasional)
- SCN2A (sodium voltage-gated channel alpha subunit 2): Alternating hemiplegia of childhood (ORPHA:2131, occasional)
- BSND (barttin CLCNK type accessory subunit beta): Bartter syndrome type 4 (ORPHA:89938, occasional)
- VPS33B (VPS33B late endosome and lysosome associated): arthrogryposis, renal dysfunction, and cholestasis 1 (OMIM:208085)
- ATP6V1B1 (ATPase H+ transporting V1 subunit B1): renal tubular acidosis, distal, 2, with progressive sensorineural hearing loss (OMIM:267300, 2/2)
- ATP1A2 (ATPase Na+/K+ transporting subunit alpha 2): Alternating hemiplegia of childhood (ORPHA:2131, occasional)
- ALOXE3 (arachidonate epidermal lipoxygenase 3): Lamellar ichthyosis (ORPHA:313, occasional)

Further genes annotated to more specific terms (4):
KRT10, CA12, AVPR2, AQP2
